Organism: Homo sapiens
Source: MSigDB 2026.2.Hs, Human Phenotype Ontology

Members (161):
TMEM216 PRCD CYP4V2 PCYT1A MAK CNGB3 NMNAT1 PRPF6 CACNA2D4 RD3 NR2E3 TUBB4B BBS1 CLRN1 POC1B MFRP IMPG1 GUCA1B NEK2 AIPL1 RDH5 ZNF408 RLBP1 PAX6 RP1
COQ8B OPN1SW OTX2 USH2A PCARE AHI1 IMPG2 MFSD8 PRPF8 ARL6 GUCA1A RP1L1 CABP4 CFAP418 SPATA7 RS1 TLCD3B GRK1 RPE65 TTLL5 ADAR RAB28 IFT172 CNGA3 BBS2
OFD1 ACOX1 ZNF513 RHO FSCN2 ADAM9 CEP290 FSD1L POMGNT1 NRL RP2 PDE6B CDHR1 OPN1MW MT-ATP6 RNU6-8 TOPORS TULP1 ARL3 AHR ABCA4 LRAT VCAN PRPF31 DRAM2
KCNJ13 CRB1 KIZ IFT140 DHDDS KLHL7 CRX ALG3 UNC119 PDE6H USP45 RNU4-2 SEMA4A RIMS1 RNU6-2 TRIM44 PPT1 BEST1 OPN1LW RPGR SAG RBP3 PRPF3 MCOLN1 SAXO6
CNGB1 GUCY2D ARHGEF18 RP9 CACNA1F RDH12 RPGRIP1 ALMS1 GNAT2 PEX12 IQCB1 LRIT3 CERKL REEP6 PDE6C HGSNAT TTC8 CFAP20 HKDC1 TBC1D32 FAM161A CFAP410 IFT43 MERTK RAX2
ROM1 ARL2BP RNU6-1 LCA5 ATF6 LARGE1 SCAPER RGR KIAA1549 FOXC1 CNGA1 IMPDH1 CC2D2A IFT88 CA4 RNU6-9 AGBL5 UBAP1L PRPH2 TUB NUP62 PROM1 EYS PDE6A PRPF4
IDH3A CLN3 PDE6G SNRNP200 KIF3B SLC7A14 IDH3B DHX38 NUP54 GDF6 PITPNM3

Set: HP_ABNORMAL_FULL_FIELD_ELECTRORETINOGRAM
Abnormal full-field electroretinogram. An anomaly observed by full-field electroretinogram (ffERG). The ffERG measures the light-induced electrical activity of the retina at the corneal surface. Specifically, the ffERG records the global or total retinal electrical response to a full-field (Ganzfield) light stimulus. Isolation of the rod and cone components has important diagnostic value in differentiating between various retinal diseases. Modifying the properties of the light-stimulus (wavelength, strength, and flicker rate) as well as the adaptive state of the retina can separate the rod and cone functions of the ffERG. [PMID:32491415]
Exact source: HP:0030466
